Dihydrofolate reductase (DHFR)
Therapeutic Target Database, successful target

Gene: DHFR
Synonyms: DYR; DHFRP1
Class: CH-NH donor oxidoreductase
EC number: EC 1.5.1.3
Function: Contributes to the de novo mitochondrial thymidylate biosynthesis pathway. Catalyzes an essential reaction for de novo glycine and purine synthesis, and for DNA precursor synthesis. Binds its own mRNA and that of DHFR2. Key enzyme in folate metabolism.

Drugs by highest clinical status
Approved: Trimethoprim (modulator); Leucovorin Calcium (modulator); Methotrexate Sodium (modulator); Aminosalicylic Acid (modulator)
Phase 3: Iclaprim (inhibitor)
Phase 2: CH-4051 (inhibitor); PIRITREXIM (modulator)
Phase 1: MDAM (y-methylene-10-deazaaminopterin) (inhibitor); L-MDAM (inhibitor); VYR 006
Discontinued in Phase 2: TNP-351 (inhibitor)
Preclinical: 1954U89 (modulator)
